microRNA set: NONMMUG043269
Species: Mus musculus
Database: miEAA, NPInter mature

microRNAs (4):
- mmu-miR-139-5p
- mmu-miR-582-5p
- mmu-miR-210-3p
- mmu-miR-147-3p
